Organism: Homo sapiens
Source: Enrichr library Rare Diseases GeneRIF Gene Lists
Set type: genes associated with a disease
Resource: https://www.ncbi.nlm.nih.gov/gene/about-generif

Genes (108):
- TGFBR3 (transforming growth factor beta receptor 3)
- MIR301A (microRNA 301a)
- DHCR7 (7-dehydrocholesterol reductase)
- TYR (tyrosinase)
- CCR6 (C-C motif chemokine receptor 6)
- KIR2DS4 (killer cell immunoglobulin like receptor, two Ig domains and short cytoplasmic tail 4 (gene/pseudogene))
- SOCS1 (suppressor of cytokine signaling 1)
- HLA-DQB1 (major histocompatibility complex, class II, DQ beta 1)
- TNFSF4 (TNF superfamily member 4)
- NOD1 (nucleotide binding oligomerization domain containing 1)
- IL12RB2 (interleukin 12 receptor subunit beta 2)
- KIR3DL2 (killer cell immunoglobulin like receptor, three Ig domains and long cytoplasmic tail 2)
- TYRP1 (tyrosinase related protein 1)
- IL18RAP (interleukin 18 receptor accessory protein)
- IL23R (interleukin 23 receptor)
- BLTP1 (bridge-like lipid transfer protein family member 1)
- MIF (macrophage migration inhibitory factor)
- CD40 (CD40 molecule)
- MIR20A (microRNA 20a)
- RBP3 (retinol binding protein 3)
- IRAK4 (interleukin 1 receptor associated kinase 4)
- PTPN22 (protein tyrosine phosphatase non-receptor type 22)
- MIR23A (microRNA 23a)
- IL7 (interleukin 7)
- KIR3DS1 (killer cell immunoglobulin like receptor, three Ig domains and short cytoplasmic tail 1)
- CCL1 (C-C motif chemokine ligand 1)
- TLR3 (toll like receptor 3)
- KIR3DP1 (killer cell immunoglobulin like receptor, three Ig domains pseudogene 1)
- CYP2R1 (cytochrome P450 family 2 subfamily R member 1)
- KIR2DS1 (killer cell immunoglobulin like receptor, two Ig domains and short cytoplasmic tail 1)
- RORC (RAR related orphan receptor C)
- IL9 (interleukin 9)
- ETS1 (ETS proto-oncogene 1, transcription factor)
- STAT4 (signal transducer and activator of transcription 4)
- FOXP3 (forkhead box P3)
- IRAK1 (interleukin 1 receptor associated kinase 1)
- BTLA (B and T lymphocyte associated)
- MIR155 (microRNA 155)
- GATA3 (GATA binding protein 3)
- CLEC16A (C-type lectin domain containing 16A)
- NOS3 (nitric oxide synthase 3)
- TLR9 (toll like receptor 9)
- NLRP1 (NLR family pyrin domain containing 1)
- ATG5 (autophagy related 5)
- IL17F (interleukin 17F)
- KIR2DL4 (killer cell immunoglobulin like receptor, two Ig domains and long cytoplasmic tail 4)
- TNFAIP3 (TNF alpha induced protein 3)
- DCT (dopachrome tautomerase)
- HLA-A (major histocompatibility complex, class I, A)
- SOCS5 (suppressor of cytokine signaling 5)
- KIR3DL1 (killer cell immunoglobulin like receptor, three Ig domains and long cytoplasmic tail 1)
- ERAP1 (endoplasmic reticulum aminopeptidase 1)
- IL7R (interleukin 7 receptor)
- IRF8 (interferon regulatory factor 8)
- IL27 (interleukin 27)
- IL17A (interleukin 17A)
- TRAF3IP2 (TRAF3 interacting protein 2)
- KIR2DL1 (killer cell immunoglobulin like receptor, two Ig domains and long cytoplasmic tail 1)
- KIR2DP1 (killer cell immunoglobulin like receptor, two Ig domains pseudogene 1)
- ITGB2 (integrin subunit beta 2)
- AKNA (AT-hook transcription factor)
- TBX21 (T-box transcription factor 21)
- IL23A (interleukin 23 subunit alpha)
- TLR7 (toll like receptor 7)
- SUMO4 (small ubiquitin like modifier 4)
- HLA-C (major histocompatibility complex, class I, C)
- TNIP1 (TNFAIP3 interacting protein 1)
- KIR2DL5A (killer cell immunoglobulin like receptor, two Ig domains and long cytoplasmic tail 5A)
- FCRL3 (Fc receptor like 3)
- CXCL1 (C-X-C motif chemokine ligand 1)
- BACH2 (BACH transcriptional regulator 2)
- HLA-B (major histocompatibility complex, class I, B)
- KIR3DL3 (killer cell immunoglobulin like receptor, three Ig domains and long cytoplasmic tail 3)
- TRAF5 (TNF receptor associated factor 5)
- KIR2DS2 (killer cell immunoglobulin like receptor, two Ig domains and short cytoplasmic tail 2)
- CFB (complement factor B)
- CCL2 (C-C motif chemokine ligand 2)
- KIR2DS5 (killer cell immunoglobulin like receptor, two Ig domains and short cytoplasmic tail 5)
- IL37 (interleukin 37)
- HLA-DRB1 (major histocompatibility complex, class II, DR beta 1)
- CEP43 (centrosomal protein 43)
- IL4R (interleukin 4 receptor)
- IL10 (interleukin 10)
- MIR182 (microRNA 182)
- MIR146A (microRNA 146a)
- C5 (complement C5)
- IL12RB1 (interleukin 12 receptor subunit beta 1)
- PDCD1 (programmed cell death 1)
- C3 (complement C3)
- NOD2 (nucleotide binding oligomerization domain containing 2)
- KIR2DL2 (killer cell immunoglobulin like receptor, two Ig domains and long cytoplasmic tail 2)
- TLR2 (toll like receptor 2)
- CFH (complement factor H)
- TLR4 (toll like receptor 4)
- CFI (complement factor I)
- IL12B (interleukin 12B)
- SOCS3 (suppressor of cytokine signaling 3)
- SPP1 (secreted phosphoprotein 1)
- CXCL10 (C-X-C motif chemokine ligand 10)
- KIR2DS3 (killer cell immunoglobulin like receptor, two Ig domains and short cytoplasmic tail 3)
- FAS (Fas cell surface death receptor)
- HLA-DQA1 (major histocompatibility complex, class II, DQ alpha 1)
- OSM (oncostatin M)
- MIR196A2 (microRNA 196a-2)
- KIR2DL3 (killer cell immunoglobulin like receptor, two Ig domains and long cytoplasmic tail 3)
- CTLA4 (cytotoxic T-lymphocyte associated protein 4)
- JAK1 (Janus kinase 1)
- IFNG (interferon gamma)

Set: Vogt-Koyanagi-Harada syndrome
